Organism: Mus musculus
Source: Mouse Genome Informatics, Mammalian Phenotype annotations of single-gene genotypes
Further genes annotated only to more specific terms: 386

Genes whose perturbation gives this phenotype (70):
- Crhbp (corticotropin releasing hormone binding protein): Crhbp<tm1Afs>/Crhbp<tm1Afs> PMID:10500222
- Npy4r (neuropeptide Y receptor Y4): Npy4r<tm1.1Hhz>/Npy4r<tm1.1Hhz> PMID:12000791
- Grpr (gastrin releasing peptide receptor): Grpr<tm1Jfb>/Y PMID:9501238
- a (nonagouti): A<y>/a PMID:10971147
- Ghrl (ghrelin): Ghrl<tm1Lex>/Ghrl<tm1Lex> PMID:16203827
- Grin1 (glutamate receptor, ionotropic, NMDA1 (zeta 1)): Grin1<tm2.1Phs>/Grin1<+> PMID:10729336
- Htr4 (5 hydroxytryptamine (serotonin) receptor 4): Htr4<tm1Comp>/Htr4<tm1Comp> PMID:14724239
- Sh3kbp1 (SH3-domain kinase binding protein 1): Sh3kbp1<tm1Ivdi>/Sh3kbp1<tm1Ivdi> PMID:20551902
- Wasf1 (WASP family, member 1): Wasf1<Gt(VICTR37)1Kwak>/Wasf1<Gt(VICTR37)1Kwak> PMID:12716942
- Crhr1 (corticotropin releasing hormone receptor 1): Crhr1<tm1Klee>/Crhr1<tm1Klee> PMID:10919255
- Itga11 (integrin alpha 11): Itga11<tm1Dgul>/Itga11<tm1Dgul> PMID:17420280
- Rxfp4 (relaxin family peptide receptor 4): Rxfp4<tm1Sora>/Rxfp4<tm1Sora> PMID:25028498
- Atp1b2 (ATPase, Na+/K+ transporting, beta 2 polypeptide): Atp1b2<tm1Msch>/Atp1b2<tm1Msch> PMID:7525597
- Cd36 (CD36 molecule): Cd36<tm1Mfe>/Cd36<tm1Mfe> PMID:17440173; Cd36<tm1Mfe>/Cd36<tm1Mfe> PMID:12923231
- Kcnj11 (potassium inwardly rectifying channel, subfamily J, member 11): Kcnj11<tm1Sse>/Kcnj11<tm1Sse> PMID:11319559
- Ptpn1 (protein tyrosine phosphatase, non-receptor type 1): Ptpn1<tm1Bbk>/Ptpn1<tm1Bbk> PMID:10891488
- Ntf3 (neurotrophin 3): Ntf3<tm1Lfr>/Ntf3<tm1Lfr> PMID:8208292
- Gigyf2 (GRB10 interacting GYF protein 2): Gigyf2<Gt(XH076)Byg>/Gigyf2<Gt(XH076)Byg> PMID:19744960
- Skor2 (SKI family transcriptional corepressor 2): Skor2<Tn(sb-Tyr)1799B.CA7BOve>/Skor2<Tn(sb-Tyr)1799B.CA7BOve>
- Cibar1 (CBY1 interacting BAR domain containing 1): Cibar1<tm1b(KOMP)Wtsi>/Cibar1<tm1b(KOMP)Wtsi> PMID:30395363
- Mc4r (melanocortin 4 receptor): Mc4r<tm1Dhu>/Mc4r<tm1Dhu> PMID:10971147; Mc4r<tm1Dhu>/Mc4r<tm1Dhu> PMID:15034587; Mc4r<tm1Lowl>/Mc4r<tm1Lowl> PMID:16269339
- Per2 (period circadian clock 2): Per2<tm1Brd>/Per2<tm1Brd> PMID:18367514
- Ghsr (growth hormone secretagogue receptor): Ghsr<tm1Rgs>/Ghsr<tm1Rgs> PMID:15070777
- Asl (argininosuccinate lyase): Asl<tm1Wjc>/Asl<tm1Wjc> PMID:12559843
- Prkar2b (protein kinase, cAMP dependent regulatory, type II beta): Prkar2b<tm1Gsm>/Prkar2b<tm1Gsm> PMID:11679434; Prkar2b<tm3Gsm>/Prkar2b<tm3Gsm> PMID:23569242
- Lepr (leptin receptor): Lepr<db>/Lepr<db> PMID:9299565; Lepr<tm3.1Yli>/Lepr<tm3.1Yli> PMID:20086094
- Dbh (dopamine beta hydroxylase): Dbh<tm1Rpa>/Dbh<tm1Rpa> PMID:12959968
- Mc3r (melanocortin 3 receptor): Mc3r<tm1Cone>/Mc3r<tm1Cone> PMID:10965927
- Crhr2 (corticotropin releasing hormone receptor 2): Crhr2<tm1Klee>/Crhr2<tm1Klee> PMID:10742108
- Nmur2 (neuromedin U receptor 2): Nmur2<m1Hzg>/Nmur2<m1Hzg> PMID:17030627
- Clock (clock circadian regulator): Clock<m1Jt>/Clock<m1Jt> PMID:15845877
- Zfp423 (zinc finger protein 423): Zfp423<tm1.2Ngc>/Zfp423<tm1.2Ngc> PMID:16943432
- Ghr (growth hormone receptor): Ghr<tm1Jjk>/Ghr<tm1Jjk> PMID:16174655
- Cbl (Cbl proto-oncogene): Cbl<tm1Ddlb>/Cbl<tm2Wlan> PMID:17130487
- Ddi2 (DNA-damage inducible protein 2): Rsc1a1<tm1Koep>/Rsc1a1<tm1Koep> PMID:15601832
- Scp2 (sterol carrier protein 2, liver): Scp2<tm1Usee>/Scp2<tm1Usee> PMID:9553048
- Scube3 (signal peptide, CUB domain, EGF-like 3): Scube3<m1Mhda>/Scube3<m1Mhda> PMID:27815347
- Per1 (period circadian clock 1): Per1<tm1Brd>/Per1<tm1Brd> PMID:18367514
- Pitx3 (paired-like homeodomain transcription factor 3): Pitx3<eyl>/Pitx3<eyl> PMID:20033184
- Ucp2 (uncoupling protein 2 (mitochondrial, proton carrier)): Ucp2<Gt(S20-3G1)Sor>/Ucp2<Gt(S20-3G1)Sor> PMID:18668043
- Brs3 (bombesin-like receptor 3): Brs3<tm1Jfb>/Brs3<tm1Jfb> PMID:18039774
- Il6 (interleukin 6): Il6<tm1Poli>/Il6<tm1Poli> PMID:9688988
- Dmbx1 (diencephalon/mesencephalon homeobox 1): Dmbx1<tm1Sse>/Dmbx1<tm1Sse> PMID:17873059
- E2f4 (E2F transcription factor 4): E2f4<tm1Lees>/E2f4<tm1Lees> PMID:10983976
- Drd3 (dopamine receptor D3): Drd3<tm1Stl>/Drd3<tm1Stl> PMID:15084447
- Slc17a7 (solute carrier family 17 (sodium-dependent inorganic phosphate cotransporter), member 7): Slc17a7<tm1Edw>/Slc17a7<tm1Edw> PMID:15118123
- Ccdc80 (coiled-coil domain containing 80): Ccdc80<tm1Ftrm>/Ccdc80<tm1Ftrm> PMID:22753645
- Acss1 (acyl-CoA synthetase short-chain family member 1): Acss1<tm1Jsak>/Acss1<tm1Jsak> PMID:19187775
- Cnr1 (cannabinoid receptor 1): Cnr1<tm1Ojm>/Cnr1<tm1Ojm> PMID:14770190
- Npy2r (neuropeptide Y receptor Y2): Npy2r<tm1.1Hhz>/Npy2r<tm1.1Hhz> PMID:16950139
- Sdc3 (syndecan 3): Sdc3<tm1Rau>/Sdc3<tm1Rau> PMID:15520868
- Npy6r (neuropeptide Y receptor Y6): Npy6r<tm1Hhzg>/Npy6r<tm1Hhzg> PMID:24411939
- Tnf (tumor necrosis factor): Tnf<tm2Gkl>/Tnf<+> PMID:23977107
- Cfl2 (cofilin 2, muscle): Cfl2<tm1.1Itl>/Cfl2<tm1.1Itl> PMID:22343409
- Agrp (agouti related neuropeptide): Agrp<tm1Mws>/Agrp<tm1Mws> PMID:16330327
- Glp1r (glucagon-like peptide 1 receptor): Glp1r<tm1Ddr>/Glp1r<tm1Ddr> PMID:23434938
- Gba1 (glucosylceramidase beta 1): Gba1<tm1Nsb>/Gba1<tm1Nsb> PMID:1594045
- Fgf21 (fibroblast growth factor 21): Fgf21<tm1Emf>/Fgf21<tm1Emf> PMID:19819944
- Lep (leptin): Lep<ob>/Lep<ob> PMID:17550780
- Bsx (brain specific homeobox): Bsx<tm1Tre>/Bsx<tm1Tre> PMID:17550780
- Nfkb2 (nuclear factor of kappa light polypeptide gene enhancer in B cells 2, p49/p100): Nfkb2<tm1Brv>/Nfkb2<tm1Brv> PMID:9314550
- Snord116 (small nucleolar RNA, C/D box 116 cluster): Snord116<tm1.1Uta>/Snord116<+>
- Nox3 (NADPH oxidase 3): Nox3<het>/Nox3<het> PMID:12434016
- Me1 (malic enzyme 1, NADP(+)-dependent, cytosolic): Me1<n>/Me1<n> PMID:19270708
- Crh (corticotropin releasing hormone): Crh<tm1Maj>/Crh<tm1Maj> PMID:15033910
- Psap (prosaposin): Psap<tm1Suz>/Psap<tm1Suz> PMID:9678511
- Cckar (cholecystokinin A receptor): Cckar<tm1Kpn>/Cckar<tm1Kpn> PMID:9927499
- Cartpt (CART prepropeptide): Cartpt<tm1Hmh>/Cartpt<tm1Hmh> PMID:11564703; Cartpt<tm1Hmh>/Cartpt<+> PMID:11564703
- Dnajc3 (DnaJ heat shock protein family (Hsp40) member C3): Dnajc3<tm8663Wcl>/Dnajc3<tm8663Wcl> PMID:15793246
- Gfral (GDNF family receptor alpha like): Gfral<tm1Lex>/Gfral<tm1Lex> PMID:28953886

Phenotype: abnormal food intake
any anomaly in the total number of calories/food amount taken in over time when compared to the normal state
Identifier: MP:0005449
Synonyms: abnormal calorie consumption; abnormal energy intake; abnormal food consumption; abnormal ingestion
Parent terms: is a abnormal eating behavior
Child terms with annotated genes: aphagia (128); abnormal saccharin consumption (1); dysphagia (3); increased food intake (168); decreased food intake (133)
